Organism: Mus musculus
Source: Gene Ontology annotations
Aspect: biological process
Evidence codes: IMP mutant phenotype

Genes annotated directly (1):
- Atp8a2 (ATPase, aminophospholipid transporter-like, class I, type 8A, member 2): acts upstream of or within, IMP PMID:1634998

Further genes annotated to more specific terms (5):
Adrb2, Ddit3, Gaa, Selenon, Tnnc1

GO term: involuntary skeletal muscle contraction
A process in which force is generated within involuntary skeletal muscle tissue, resulting in a change in muscle geometry. Force generation involves a chemo-mechanical energy conversion step that is carried out by the actin/myosin complex activity, which generates force through ATP hydrolysis. Involuntary skeletal muscle is skeletal muscle that is not under conscious control.
Identifier: GO:0003011
Parent terms: is a skeletal muscle contraction
Child terms with annotated genes: diaphragm contraction (5)
